Relations of Homo sapiens WNT10A in MSigDB transcription factor motif sets, through Pathway Commons

WNT10A has its expression controlled by ATF2; ATF3; CREB1; E4F1; ESR1; ESRRA; GTF3A; HMGA1; IL10; JUN; KAT2B; MEIS1; MYOD1; NF1; PAX4; REL; RELA; REPIN1; SP1; SP3; SPZ1; STAT1; STAT5A; STAT5B; TCF3.
WNT10A has its expression controlled by TFAP2A; TFAP2C; TFAP4; TGIF1; VSX1.